Cell type: CD4 T cells, Human immune cells
Species: Homo sapiens
Database: singleCellBase
Subtypes: CD4 naive T cells
Papers: Data denoising with transfer learning in single-cell transcriptomics
Tissue: Human immune cells

Markers, PMID 31471617 (4):
- LEF1 (lymphoid enhancer binding factor 1)
- SATB1 (SATB homeobox 1)
- SELL (selectin L)
- TCF7 (transcription factor 7)

Markers, PMID 31471617 (4):
TCF7 LEF1 SATB1 SELL
